# miR-31a-5p/31b-5p

Organism: Drosophila melanogaster
Source: TargetScan Fly 7.2
Method: predicted from conserved seed matches in 3' UTRs; 8mer sites are usually the strongest, then 7mer-m8 and 7mer-A1

Predicted targets whose best site is 7mer-a1 (65):
lmgB, CG15544, Vajk2, Vps4, MTA1-like, ewg, mask, CG6118, CG4839, opm, dao, CG6106, pns, CG5021, tap, Arl6IP1, CG14459, GMF, CG42245, CG9636, CG14961, Best2, CG5532, CG15747, ksr,
VhaM9.7-c, Awh, CG14082, BomT1, caps, puc, CG42497, CG1146, CG13197, Rim, hth, CG8243, Pp1-87B, Ac13E, Osi7, CG14131, Tsp42El, Mmp2, CG4374, CG1888, lmgA, ago, CG17104, CG9701, CG42340,
bves, ab, Pgant6, ninaC, Dop1R1, Frq2, CG7369, Dcp-1, CG13046, rho-4, CG4199, CG14995, chn, CG1103, Mco1

Predicted targets whose best site is 7mer-m8 (29):
- Atox1 (Antioxidant 1 copper chaperone)
- Atpalpha (Na pump alpha subunit)
- Bap170 (Brahma associated protein 170kD)
- CG12609 (uncharacterized protein)
- CG14223 (uncharacterized protein)
- CG14767 (uncharacterized protein)
- CG2006 (uncharacterized protein)
- CG42306 (uncharacterized protein)
- CG43110 (uncharacterized protein)
- CG5644 (uncharacterized protein)
- CG7227 (uncharacterized protein)
- CG8369 (uncharacterized protein)
- CG9698 (uncharacterized protein)
- cpo (couch potato)
- Cwc25 (Cwc25)
- drm (drumstick)
- fz4 (frizzled 4)
- GATAd (GATAd)
- grh (grainy head)
- HP1c (Heterochromatin Protein 1c)
- Hr38 (Hormone receptor-like in 38)
- lin (lines)
- mRpS26 (mitochondrial ribosomal protein S26)
- olf413 (olf413)
- ps (pasilla)
- qkr54B (quaking related 54B)
- Sb (Stubble)
- Sema2a (Semaphorin 2a)
- wls (wntless)

Predicted targets whose best site is 8mer (32):
DCX-EMAP, repo, Rchy1, CG4615, CG34417, Cog1, mid, Arglu1, CG10979, Polr1C, CG15822, Mes2, CG7564, CG9205, nanos, L, Egfr, CG2121, bbg, CG11406, mal, Grip163, dsb, cnn, beat-VII,
DCP2, CG1136, CG43333, Alp12, CG11247, sha, CG42542
